Relations of Homo sapiens ZBTB43 in MSigDB transcription factor motif sets, through Pathway Commons

ZBTB43 has its expression controlled by BACH2; ELK1; ESRRA; IL10; JUN; PITX2; SF1; SP1; TCF3; TGIF1.